# nucleocytoplasmic transport (GO:0006913)

Organism: Drosophila melanogaster
Source: FlyEnrichr library GO Biological Process GeneRIF
Set type: genes linked to the term through PubMed papers that mention both

Genes (17):
- Nup98-96 (Nucleoporin 98-96kD)
- sbr (small bristles)
- Moe (Moesin)
- Kap-alpha1 (karyopherin alpha1)
- polo (polo)
- tor (torso)
- msk (moleskin)
- hpo (hippo)
- AGO3 (Argonaute 3)
- Rel (Relish)
- tim (timeless)
- aub (aubergine)
- yki (yorkie)
- schlank (schlank)
- Rae1 (Rae1)
- Tg (Transglutaminase)
- Lpin (Lipin)
